# hemidesmosome (GO:0030056)

Organism: Rattus norvegicus
Source: miEAA, GO Annotations indirect mature

microRNAs (2):
- rno-miR-124-3p
- rno-miR-29b-3p
